GO term: volume-sensitive chloride channel activity
Species: Drosophila melanogaster
Database: Gene Ontology annotations
Description: Enables the transmembrane transfer of a chloride ion by a volume-sensitive channel. A volume-sensitive channel is a channel that responds to changes in the volume of a cell.
Identifier: GO:0072320
Parent terms: is a volume-sensitive anion channel activity; is a chloride channel activity
Aspect: molecular function
Evidence codes: IBA biological aspect of ancestor; IDA direct assay; IMP mutant phenotype

Genes annotated directly (3):
- Best1 (Bestrophin 1): enables, IMP PMID:17968025; IDA PMID:18955594; IDA PMID:23056495
- CG3638 (uncharacterized protein): enables, IBA
- tty (tweety): enables, IBA
